Organism: Mus musculus
Source: miEAA, GO Annotations indirect mature

microRNAs (17):
mmu-miR-1195, mmu-miR-1199-5p, mmu-miR-18a-5p, mmu-miR-18b-5p, mmu-miR-1955-3p, mmu-miR-3060-3p, mmu-miR-3089-5p, mmu-miR-335-5p, mmu-miR-3471, mmu-miR-363-5p, mmu-miR-376c-3p, mmu-miR-3964, mmu-miR-5135, mmu-miR-541-5p, mmu-miR-665-3p, mmu-miR-706, mmu-miR-760-5p

microRNA set: ribosomal subunit export from nucleus (GO:0000054)
